peptidyl-tyrosine dephosphorylation
Rattus norvegicus, Gene Ontology annotations

The removal of phosphoric residues from peptidyl-O-phospho-tyrosine to form peptidyl-tyrosine.

Identifier: GO:0035335
Parent terms: is a protein dephosphorylation
Aspect: biological process
Evidence codes: IDA direct assay; ISS sequence or structural similarity

Genes annotated directly (1):
- Ptprz1 (protein tyrosine phosphatase, receptor type Z1): involved in, IDA PMID:16814777; ISS

Genes annotated directly: involved in, ISS (4):
Dusp18, Dusp5, Dusp1, Ptpn2
